Organism: Mus musculus
Source: Gene Ontology annotations
Aspect: biological process
Evidence codes: IEA electronic annotation; IGI genetic interaction; IMP mutant phenotype; ISO sequence orthology

Genes annotated directly (15):
- Adnp (activity-dependent neuroprotective protein): involved in, ISO; IEA
- Aph1b (aph1 homolog B, gamma secretase subunit): acts upstream of or within, IGI with Aph1c (occurs in brain) PMID:18626010
- Aph1c (aph1 homolog C, gamma secretase subunit): acts upstream of or within, IGI with Aph1b (occurs in brain) PMID:18626010
- Brinp1 (bone morphogenic protein/retinoic acid inducible neural specific 1): acts upstream of or within, IMP PMID:27042284
- Calb1 (calbindin 1): involved in, IEA; ISO
- Cux2 (cut-like homeobox 2): involved in, IMP PMID:20510857
- Grm7 (glutamate receptor, metabotropic 7): acts upstream of or within, IMP PMID:15313036
- Lcn2 (lipocalin 2): involved in, ISO; IEA
- Mdk (midkine): involved in, IMP PMID:10096022
- Npas4 (neuronal PAS domain protein 4): involved in, IMP PMID:22194569
- Ptchd1 (patched domain containing 1): acts upstream of or within, IMP PMID:29118110
- Rcan1 (regulator of calcineurin 1): acts upstream of or within, IGI with Rcan2 (occurs in brain) PMID:16648267
- Rcan2 (regulator of calcineurin 2): acts upstream of or within, IGI with Rcan1 (occurs in brain) PMID:16648267
- Serpinf1 (serine (or cysteine) peptidase inhibitor, clade F, member 1): involved in, ISO; IEA
- Slc2a4 (solute carrier family 2 (facilitated glucose transporter), member 4): acts upstream of or within negative effect, ISO

Genes annotated directly: involved in, ISO (4):
- Drd4 (dopamine receptor D4)
- Comt (catechol-O-methyltransferase)
- Pdcd10 (programmed cell death 10)
- Pde5a (phosphodiesterase 5A, cGMP-specific)

GO term: short-term memory
The memory process that deals with the storage, retrieval and modification of information received a short time (up to about 30 minutes) ago. This type of memory is typically dependent on direct, transient effects of second messenger activation.
Identifier: GO:0007614
Parent terms: is a memory
